# protein transport within extracellular region

Organism: Macaca mulatta
Source: Gene Ontology annotations
Aspect: biological process
Evidence codes: IEA electronic annotation

The directed movement of proteins in the extracellular region, by means of some agent such as a transporter or pore.

Genes annotated directly (1):
- AFM (afamin): involved in, IEA

Identifier: GO:0071693
Parent terms: is a protein transport; is a establishment of protein localization to extracellular region; is a protein localization to extracellular region
